GO term: Wnt signalosome assembly
Species: Bos taurus
Database: Gene Ontology annotations
Description: The aggregation, arrangement and bonding together of a set of components to form a Wnt signalosome.
Identifier: GO:1904887
Synonyms: LRP5/6 signalosome assembly; LRP5/6 signalosome formation; Wnt signalosome complex assembly; Wnt signalosome complex formation; Wnt signalosome formation; Wnt-LRP5/6 signalosome assembly
Parent terms: is a protein-containing complex assembly
Aspect: biological process
Evidence codes: IEA electronic annotation

Genes annotated directly (1):
- LRRK2 (leucine rich repeat kinase 2): involved in, IEA
